Organism: Homo sapiens
Source: Enrichr library CCLE Proteomics 2020
Set type: proteins with high abundance in a cell line or tissue by mass spectrometry
Resource: https://portals.broadinstitute.org/ccle

Genes (905):
AATF, ABCA10, ABCB8, ABCD1, ABHD6, ABI3BP, ABT1, ACAD10, ACADM, ACBD4, ACO2, ACOT13, ACP5, ACSL1, ACSL3, ACSS3, ADGRG1, AFAP1L1, AFG3L2, AGA, AGAP1, AGAP3, AGK, AGPAT1, AGPS,
AK2, AK3, AKAP17A, ALDH4A1, ALKBH7, AMBP, AMD1, AMOTL1, ANGPTL2, ANKFY1, ANKRD27, ANKRD40, ANTKMT, AP5S1, APH1A, APOD, APOE, APOO, APTX, ARB2A, ARFIP2, ARHGAP8, ARID3B, ARMC5, ARSI,
ARSK, ASAH1, ASB9, ATAD1, ATF4, ATG4D, ATOX1, ATP13A2, ATP13A3, ATP5F1E, ATP5PO, ATP6V0A1, ATP6V0A2, ATP6V0D2, ATP6V1B1, ATP6V1B2, ATP6V1E1, ATP6V1F, ATP6V1G1, ATP7A, ATPAF1, ATPAF2, ATRAID, ATRN, ATXN1,
AUP1, B3GAT3, B4GALT3, B4GALT5, B4GALT7, B9D2, BACE2, BAHCC1, BCL2L13, BET1L, BHLHE41, BICDL1, BNC1, BNIP1, BOLA3, BPHL, BRIX1, C11orf96, C1orf35, C1QBP, C21orf91, C4BPA, C9orf85, CA5B, CA8,
CAAP1, CABLES1, CALU, CAMK4, CAPG, CAPRIN2, CARD19, CBARP, CBX8, CCDC137, CCDC154, CCDC51, CCDC77, CCDC9B, CCN3, CD276, CD63, CDC26, CDC42SE1, CDH3, CDIP1, CDK2, CDK3, CDR2L, CDS2,
CDSN, CEACAM1, CEACAM5, CEBPZ, CEMIP2, CERK, CERS1, CHCHD3, CHCHD5, CHCHD6, CHL1, CHMP6, CISD2, CLASRP, CLCN3, CLCN5, CLCN7, CLK1, CLN3, CLN5, CLN8, CLPTM1, CLPTM1L, CLPX, CMC2,
CNNM3, CNP, CNTNAP2, COA1, COA6, COIL, COL11A1, COL4A2, COLGALT2, COQ8B, COQ9, CORO1C, COX14, COX18, COX19, COX4I1, COX5A, COX7C, CPEB2, CPEB3, CPOX, CPQ, CREB3L2, CREBRF, CRELD2,
CRYAB, CS, CSPG4, CST1, CST4, CTDNEP1, CTSA, CTSB, CXCL8, CYB561A3, CYB5D2, CYB5R1, CYB5R3, CYCS, CYGB, CYP2U1, CYSTM1, DAB2, DAP3, DAZAP2, DCAF1, DCLK1, DCT, DDIT3, DDO,
DDX54, DDX55, DDX56, DENND2B, DERL2, DHX33, DHX37, DKK1, DLD, DLST, DMAC1, DNAJA3, DNAJA4, DNAJB11, DNAJB6, DNAJC19, DNER, DNTTIP2, DPF1, EBNA1BP2, ECM1, EDNRB, EEA1, EHHADH, EIF2AK1,
ELOA, EMILIN2, ENPP1, ENTPD1, ENTPD6, EP400P1, EPB41L3, EPHA3, ERP29, ESCO1, ESS2, ETFDH, ETV5, EVA1B, EVI5, EXD2, EXOC3L4, FABP7, FAHD2A, FAHD2B, FAM162A, FAM167A, FAM174A, FAM20B, FAM219B,
FAM76A, FAM8A1, FASTKD1, FBXO28, FCRLA, FDX2, FGD1, FKBP9, FMC1, FMN1, FNDC3A, FOSB, FOSL2, FRMPD1, FTSJ3, FUCA2, FUNDC1, FZR1, GALNT2, GAPDHS, GAS7, GATAD2A, GBA1, GCC1, GDAP2,
GDF15, GGA1, GHITM, GK, GLMP, GLRX2, GMPR, GNAO1, GNB4, GNL2, GNL3L, GNPTAB, GNPTG, GNS, GOLGA1, GPANK1, GPAT4, GPATCH4, GPATCH8, GPM6B, GPNMB, GPR143, GPR155, GPR158, GRAMD2B,
GRAMD4, GRN, GSTK1, GTF2H1, GTF2H2, GTF2H3, GTF2H4, GTF3C2, GYPC, HACD1, HACD3, HACL2, HADHA, HADHB, hCG 1988162, HEXA, HEXIM2, HGF, HIF1A, HMOX2, HOXB7, HPDL, HPS5, HSDL1, HSPA2,
HSPA9, HSPB8, HSPD1, HTRA2, IDH3A, IDH3B, IDH3G, IFFO1, IGKC, IGSF3, IGSF8, IL1RAP, IMMT, IMP4, INO80B, INO80D, INTS12, IRX2, ITGA7, ITPKB, JARID2, JCHAIN, KANK1, KBTBD2, KCNH1,
KDM2B, KGD4, KIAA0319L, KIAA1191, KIAA1549L, KIF1B, KLHL26, KNOP1, KRT3, L1CAM, LACTB, LAMA1, LAMP1, LAMTOR3, LAPTM5, LETM1, LETMD1, LGALS1, LIAS, LIF, LIG3, LLPH, LMF2, LNP, LONP1,
LOXL3, LRPAP1, LRPPRC, LRR1, LSAMP, LSG1, LUM, LURAP1L, LYRM4, LYRM7, LZTS1, M6PR, MAFF, MBLAC2, MBTPS2, MCAM, MCAT, MDH2, MDN1, MECR, MELTF, MESD, METTL15, METTL17, MFN1,
MFSD1, MFSD12, MICA, MICOS13, MIDN, MIEF1, MIGA1, MIMS1, MIPEP, MIPOL1, MITF, MKS1, MLANA, MLF2, MLPH, MMAB, MMP14, MNAT1, MOGS, MOXD1, MPV17, MRM2, MRM3, MRPL23, MRPL32,
MRPL34, MRPS10, MRPS11, MRPS12, MRPS14, MRPS16, MRPS17, MRPS18A, MRPS18B, MRPS2, MRPS21, MRPS22, MRPS23, MRPS25, MRPS28, MRPS33, MRPS34, MRPS5, MRPS6, MRPS7, MRPS9, MRS2, MT-CO1, MTCH2, MTCP1,
MTFP1, MTFR1L, MTHFD2L, MTIF2, MTIF3, MTMR10, MTRF1, MTX1, MTX2, MTX3, MUL1, MYDGF, MYO19, MYPOP, MYT1, NAA11, NAGPA, NAPG, NAV2, NBPF1, NCSTN, NDRG4, NDUFA11, NDUFA13, NDUFA3,
NDUFA5, NDUFA7, NDUFA8, NDUFAF2, NDUFAF3, NDUFAF4, NDUFAF5, NDUFB1, NDUFB10, NDUFB6, NDUFB7, NDUFB8, NDUFS1, NDUFS2, NDUFS3, NDUFS4, NDUFS5, NDUFS8, NDUFV1, NECTIN3, NEDD4L, NEFL, NES, NEURL4, NFE2L1,
NFE2L2, NFS1, NGDN, NGRN, NIFK, NIPAL3, NNT, NOC4L, NOCT, NOL10, NOL12, NOL6, NOP16, NOP2, NPC2, NPM1, NSUN3, NT5DC3, OAF, OGDH, OGDHL, OGG1, OPA1, ORC2, ORC3,
ORMDL3, OSGEPL1, OSTM1, OTX1, OXNAD1, P2RX7, PAEP, PAGE2B, PALM2AKAP2, PARL, PARS2, PCDHGB7, PDCD11, PENK, PEX1, PEX3, PEX6, PGAP6, PHB1, PHB2, PIAS4, PIGA, PIK3R3, PISD, PLAA,
PLAT, PLBD2, PLD1, PLEKHB2, PLEKHG4, PLEKHM2, PLG, PLGRKT, PLIN2, PLK4, PLOD3, PMEL, POFUT1, POLDIP2, POLDIP3, POM121, POMGNT1, PPAN, PPIB, PPIP5K1, PPP1R9B, PPRC1, PPT1, PPT2, PPTC7,
PRDM2, PREB, PRELID1, PRELID3B, PRG4, PRKCSH, PRUNE2, PSAP, PSEN2, PSG3, PTCD2, PTRH2, PUM3, PXMP4, PYCR2, PYGM, PYURF, QPCT, RAB24, RAB27A, RAB32, RAB38, RAB5C, RAB6B, RAB7A,
RAB9A, RAD17, RAD52, RAI1, RALB, RALY, RAMAC, RANBP2, RASSF3, RBFA, RBIS, RBM10, RBM28, RCC1L, RCN2, RDH13, RECQL5, RETREG2, RETREG3, REV3L, RHBDD2, RHOB, RHOT1, RIC1, RIOX1,
RIOX2, RMND1, RMP64, RNF11, RNF13, RNF149, RNF185, RNF5, RNPC3, RP9, RPF1, RPF2, RPP25, RPS19BP1, RPS6KC1, RPUSD3, RRP12, RRP36, RRP7A, RRP8, RSL24D1, RTN4, RTN4IP1, RUBCN, RUNX3,
RUSF1, SAMM50, SARM1, SBSN, SCAMP3, SCARB1, SCD, SCO1, SCO2, SCPEP1, SDAD1, SDC3, SDF2, SDHAF3, SDHB, SEMA4C, SEMA5A, SENP5, SERPIND1, SERPINE2, SETD9, SFXN3, SGCD, SGSM1, SH3BP5,
SH3PXD2A, SH3PXD2B, SIRPA, SIX2, SKA2, SLC11A2, SLC15A4, SLC16A6, SLC18B1, SLC1A3, SLC1A4, SLC25A11, SLC25A12, SLC25A13, SLC25A3, SLC25A32, SLC25A36, SLC25A4, SLC25A6, SLC27A4, SLC35A2, SLC35B2, SLC38A7, SLC39A1, SLC39A3,
SLC3A2, SLC50A1, SLC67A1, SLC7A5, SLC7A6, SLC9A8, SLIRP, SLX9, SMCR8, SMIM12, SMIM7, SMPD2, SNCA, SNRPB, SNRPD3, SNX11, SORT1, SOX13, SOX6, SPANXA1, SPARC, SPHK2, SPIRE1, SPPL2A, SPRED1,
SPRED2, SPRY2, SPRYD7, SPTY2D1, SRFBP1, SRPRA, SRPRB, SRPX, SRSF8, SS18L1, SSBP1, SSR1, STARD7, STIM1, STN1, STOM, STX3, STX7, SUCLG1, SURF1, SYNJ2BP, SYNM, SYNPO2, TACC1, TACO1,
TAF1C, TAF3, TARS2, TBC1D30, TBX3, TCERG1, TEP1, TEX2, TEX264, TFAP2A, TFAP2B, TFAP2C, TGFBI, TIMM10, TIMM17A, TIMM17B, TIMM22, TIMM23, TIMM29, TIMM44, TIMM50, TIMMDC1, TIMP2, TIMP3, TLR7,
TMED4, TMED9, TMEM11, TMEM120B, TMEM127, TMEM143, TMEM161B, TMEM168, TMEM177, TMEM184B, TMEM201, TMEM208, TMEM219, TMEM242, TMEM245, TMEM268, TMEM38B, TMEM51, TMEM63B, TMEM68, TMEM70, TMEM9B, TMUB1, TMUB2, TNC,
TNFRSF10B, TNFRSF12A, TNFRSF19, TNS1, TOMM20, TOMM22, TOMM40, TOMM7, TOMM70, TPP1, TRABD, TRAK1, TRIM2, TRIM32, TRIM4, TRIM63, TRIP4, TRIQK, TRMT10C, TRMU, TRPV2, TRPV4, TRUB2, TSPY10, TSPYL1,
TTN, TTYH2, TTYH3, TUBB2B, TUFM, TUSC1, TUSC2, TXN2, TXNDC12, TXNDC5, TYR, TYRO3, TYRP1, UBE2G2, UBL3, UBN2, UGT2B17, UQCC4, UQCC6, UQCRB, UQCRFS1, UQCRQ, USP11, USP35, USP36,
UTP20, UTP3, UXS1, VAMP5, VAMP7, VAT1, VCY, VDAC1, VDAC3, VGF, VKORC1, VMA22, VPS13D, VTI1B, VWA8, WARS2, WDFY1, WDR55, WDR81, WDR91, WNT16, WRNIP1, WT1, XPNPEP3, YJU2B,
ZBBX, ZC3H6, ZCCHC17, ZCCHC4, ZCCHC9, ZDHHC8, ZFP90, ZFYVE16, ZFYVE26, ZKSCAN1, ZNF106, ZNF219, ZNF24, ZNF28, ZNF316, ZNF383, ZNF397, ZNF446, ZNF524, ZNF593, ZNF594, ZNF611, ZNF669, ZNF691, ZNF696,
ZNF709, ZNF800, ZNF808, ZSCAN29, ZSCAN5A

Gene set: IGR1 SKIN TenPx30
